# protein localization to organelle (GO:0033365)

Organism: Danio rerio
Source: FishEnrichr library GO Biological Process GeneRIF Predicted zscore
Set type: genes predicted for the term from their co-expression with genes already linked to it

Genes (52):
ackr3b ajuba akt2 amotl2a arf1 cav3 cavin1b cd2ap cemip2 cfl1l chrnd col12a1a col18a1a col1a1b col4a5 col4a6 crabp2a creb3l2 csnk1da ctnna1 dlx3b dtnba dusp6 dvl2 ehd1b
ephb4b fgfr1a frem1b gpc4 id1 inppl1a ism1 jupa krt8 lum mmp11b myh9a net1 pard6gb plod1a plxnb2a.1 prdm5 ror2 ryk smo sulf1 tp53bp2a tp63 vclb wls
yap1 ybx1
